Chronic noninfectious lymphadenopathy
Homo sapiens, DisGeNET, all sources

UMLS: C1858970
Class: Finding

Score 0.1 to 0.3 (12):
- ABCA1 (ATP binding cassette subfamily A member 1)
- FAS (Fas cell surface death receptor)
- FASLG (Fas ligand)
- ATRX (ATRX chromatin remodeler)
- CASP10 (caspase 10)
- DAXX (death domain associated protein)
- FOXE1 (forkhead box E1)
- HABP2 (hyaluronan binding protein 2)
- PRKCD (protein kinase C delta)
- SDHD (succinate dehydrogenase complex subunit D)
- MINPP1 (multiple inositol-polyphosphate phosphatase 1)
- RASGRP1 (RAS guanyl releasing protein 1)
